angiopoietin signaling pathway
Homo sapiens, Rat Genome Database Pathway Ontology annotations

Angiopoietin signaling pathway is involved in the regulation of angiogenic remodeling. Recent studies suggest that the pathway may also be involved in lymphangiogenesis and possibly in the development of hematopoietic system.

Identifier: PW:0000489
Parent terms: is a growth factor signaling pathway
Evidence codes: ISS sequence or structural similarity

Genes annotated directly (2):
- TEK (TEK receptor tyrosine kinase): ISS PMID:15714275
- ANGPT1 (angiopoietin 1): ISS PMID:15714275
